chr1 9363196 9367179
Arabidopsis thaliana, miEAA, miRBase Cluster precursor

microRNAs (3):
- ath-MIR395c
- ath-MIR395a
- ath-MIR395b
